# ATP-dependent polydeoxyribonucleotide 5'-hydroxyl-kinase activity

Organism: Macaca mulatta
Source: Gene Ontology annotations
Aspect: molecular function
Evidence codes: IBA biological aspect of ancestor; IEA electronic annotation

Catalysis of the reaction: ATP + 5'-dephospho-DNA = ADP + 5'-phospho-DNA.

Genes annotated directly (4):
- N4BP2 (NEDD4 binding protein 2): enables, IEA
- PNKP (polynucleotide kinase 3'-phosphatase): enables, IBA; IEA
- CLP1 (cleavage factor polyribonucleotide kinase subunit 1): enables, IEA
- NOL9 (nucleolar protein 9): enables, IEA

Identifier: GO:0046404
Synonyms: ATP-dependent DNA kinase activity
Parent terms: is a ATP-dependent polynucleotide 5'-hydroxyl-kinase activity
